# Membranoproliferative glomerulonephritis type 2

Organism: Homo sapiens
Source: Enrichr library Rare Diseases AutoRIF ARCHS4 Predictions
Set type: genes associated with a disease
Resource: https://amp.pharm.mssm.edu/geneshot/

Genes (200):
APOC1 IL13RA1 C3 HPX AOX1 SAA4 SLC2A2 EHD1 PLGLB2 SLC22A1 LAMP1 C8A F11 C8B ACSL1 F13B CYP2C9 ADH4 APCS AGXT2 MVP SBNO2 VNN1 GAK APOC2
AGXT NFKB2 ZC3H12A FGL1 FMO3 SDF4 RP5-966M1.6 KCNQ1 SQOR HSD17B6 CYP8B1 HAO2 G6PC1 ACSM5 FGA SIGLEC1 UROC1 HP ABCG8 PFKFB3 MBL2 NUCB1 APOH AFM SPSB1
OTC ITIH3 ADH1C ADH1B GRINA SEC16B PCK1 H6PD TNIP1 TOM1 CYP2E1 SIRPA BHMT2 CYP2C8 TGOLN2 C4BPA MAT1A APOC4-APOC2 TBC1D2B BAAT SDS AKR1C4 APOA5 UGT2B4 TMBIM1
GRN GLYCTK C1R XXBAC-BPG116M5.17 F9 DPYS RNF19B CTDSP1 NINJ1 HAO1 FGB TNFRSF14 LRG1 FTCD ABCB11 INHBC ICAM1 MGAT1 TAT NR1I2 UGT2B7 RXRA ORM2 CREG1 PARP10
F2 ITIH4 TRIM25 SLC25A47 ITIH1 NR1H4 SLCO1B1 RP4-608O15.3 CFHR2 UGT1A4 SERPINA4 PAH ALDH4A1 GYS2 STAT6 C9 CTSZ PON1 RELB HGD ANG CYP4A11 SLC22A7 TNFRSF1B EPHX1
FCGRT TDO2 ASGR2 CPB2 POR CYP27A1 ABCB4 C1RL MYO9B MAN2B1 ARHGEF11 HPD ANXA11 SELENOP ARG1 C2 PCK2 OGFR RIPK1 CEBPB FOSL2 AMBP TMEM176A HPR F7
CYP2D6 CFHR5 CFH CFHR3 VTN PROC SERPINF2 MTND4P20 ANPEP TNFAIP2 SERPINA1 ISY1-RAB43 SERPING1 BCL3 C6 TICAM1 HGFAC ADH1A SLCO2B1 C4A ARHGEF10L LRP10 C1S TCIRG1 KNG1
GJB1 TMEM127 TNFRSF1A TYMP C4B C1QC GAA CYP4F2 PLG CFHR4 CHMP4B LILRB2 SERPINC1 ARAP1 ORM1 C3P1 FURIN SLC15A3 PXDC1 MAPKAPK2 CCL15-CCL14 CFB ALB ADH6 ANGPTL3
